Neoplasms, Hormone-Dependent
Homo sapiens, Rat Genome Database disease ontology annotations

Certain tumors that 1, arise in organs that are normally dependent on specific hormones and 2, are stimulated or caused to regress by manipulation of the endocrine environment.

Identifier: DOID:9008046
Synonyms: Hormone-Dependent Neoplasm
Parent terms: is a disease of cellular proliferation
Evidence codes: EXP inferred from experiment

Genes annotated directly (3):
- AKR1C3 (aldo-keto reductase family 1 member C3): EXP from CTD PMID:25304492
- AKR1C2 (aldo-keto reductase family 1 member C2): EXP from CTD PMID:25304492
- AKR1C1 (aldo-keto reductase family 1 member C1): EXP from CTD PMID:25304492
